# phosphatase binding

Organism: Saccharomyces cerevisiae S288C
Source: Gene Ontology annotations
Aspect: molecular function
Evidence codes: IBA biological aspect of ancestor

Binding to a phosphatase.

Genes annotated directly (1):
- CNB1 (calcineurin regulatory subunit B): enables, IBA

Further genes annotated to more specific terms (16):
- CSS1 (Css1p)
- GAC1 (protein phosphatase regulator GAC1)
- GIP1 (protein phosphatase regulator GIP1)
- GIP2 (Gip2p)
- GIP3 (protein phosphatase regulator GIP3)
- GIP4 (protein phosphatase regulator GIP4)
- PIG1 (protein phosphatase regulator PIG1)
- PIG2 (putative protein phosphatase regulator PIG2)
- RCN1 (Rcn1p)
- SAP155 (Sap155p)
- SAP185 (Sap185p)
- SAP190 (Sap190p)
- SAP4 (Sap4p)
- SCD5 (Scd5p)
- WHI2 (Whi2p)
- YPI1 (type 1 protein phosphatase-activating protein YPI1)

Identifier: GO:0019902
Parent terms: is a enzyme binding
Child terms with annotated genes: protein phosphatase binding (16)
